lethal arteriopathy syndrome due to fibulin-4 deficiency
Homo sapiens, GenCC gene-disease validity submissions

Identifier: MONDO:0017818

Genes (1):
- EFEMP2 (EGF-like fibulin extracellular matrix protein 2): supportive (autosomal recessive, Orphanet) PMID:22943132
